Idiopathic pulmonary fibrosis
Homo sapiens, miEAA, MNDR precursor

microRNAs (4):
hsa-let-7d, hsa-mir-155, hsa-mir-21, hsa-mir-26a-1
